Anti-complement component C1q antibody positivity
Homo sapiens, Human Phenotype Ontology gene annotations

The presence of autoantibodies (immunoglobulins) in the blood circulation that react against C1q.

Identifier: HP:0034077
Synonyms: Anti-C1q antibody positivity
Parent terms: is a Anti-complement component antibody positivity

Genes with this phenotype in their diseases (30):
- ITGAM (integrin subunit alpha M): Systemic lupus erythematosus (ORPHA:536, frequent)
- KIAA0319L (KIAA0319 like): Systemic lupus erythematosus (ORPHA:536, frequent)
- BLK (BLK proto-oncogene, Src family tyrosine kinase): Systemic lupus erythematosus (ORPHA:536, frequent)
- IRF5 (interferon regulatory factor 5): Systemic lupus erythematosus (ORPHA:536, frequent)
- STAT4 (signal transducer and activator of transcription 4): Systemic lupus erythematosus (ORPHA:536, frequent)
- TNIP1 (TNFAIP3 interacting protein 1): Systemic lupus erythematosus (ORPHA:536, frequent)
- PTPN22 (protein tyrosine phosphatase non-receptor type 22): Systemic lupus erythematosus (ORPHA:536, frequent)
- TREX1 (three prime repair exonuclease 1): Systemic lupus erythematosus (ORPHA:536, frequent)
- TLR7 (toll like receptor 7): Systemic lupus erythematosus (ORPHA:536, frequent)
- IRAK1 (interleukin 1 receptor associated kinase 1): Systemic lupus erythematosus (ORPHA:536, frequent)
- CTLA4 (cytotoxic T-lymphocyte associated protein 4): Systemic lupus erythematosus (ORPHA:536, frequent)
- C4B (complement C4B (Chido/Rodgers blood group)): Systemic lupus erythematosus (ORPHA:536, frequent)
- TNFSF4 (TNF superfamily member 4): Systemic lupus erythematosus (ORPHA:536, frequent)
- BANK1 (B cell scaffold protein with ankyrin repeats 1): Systemic lupus erythematosus (ORPHA:536, frequent)
- SPP1 (secreted phosphoprotein 1): Systemic lupus erythematosus (ORPHA:536, frequent)
- MECP2 (methyl-CpG binding protein 2): Systemic lupus erythematosus (ORPHA:536, frequent)
- JAZF1 (JAZF zinc finger 1): Systemic lupus erythematosus (ORPHA:536, frequent)
- ETS1 (ETS proto-oncogene 1, transcription factor): Systemic lupus erythematosus (ORPHA:536, frequent)
- TNFAIP3 (TNF alpha induced protein 3): Systemic lupus erythematosus (ORPHA:536, frequent)
- PXK (PX domain containing serine/threonine kinase like): Systemic lupus erythematosus (ORPHA:536, frequent)
- IGHG1 (immunoglobulin heavy constant gamma 1 (G1m marker)): Systemic lupus erythematosus (ORPHA:536, frequent)
- PDCD1 (programmed cell death 1): Systemic lupus erythematosus (ORPHA:536, frequent)
- HLA-DRB1 (major histocompatibility complex, class II, DR beta 1): Systemic lupus erythematosus (ORPHA:536, frequent)
- DNASE1 (deoxyribonuclease 1): Systemic lupus erythematosus (ORPHA:536, frequent)
- FCGR2B (Fc gamma receptor IIb): Systemic lupus erythematosus (ORPHA:536, frequent)
- UBE2L3 (ubiquitin conjugating enzyme E2 L3): Systemic lupus erythematosus (ORPHA:536, frequent)
- CR2 (complement C3d receptor 2): Systemic lupus erythematosus (ORPHA:536, frequent)
- C4A (complement C4A (Chido/Rodgers blood group)): Systemic lupus erythematosus (ORPHA:536, frequent)
- FCGR3B (Fc gamma receptor IIIb): Systemic lupus erythematosus (ORPHA:536, frequent)
- IL10 (interleukin 10): Systemic lupus erythematosus (ORPHA:536, frequent)
